Compound: OGM
Species: Homo sapiens
Database: Probes & Drugs

Targets (14):
- FBXO3 (F-box protein 3): biochemical pActivity 4.35
- GPR68 (G protein-coupled receptor 68): biochemical pActivity 6.78
- HPGD (15-hydroxyprostaglandin dehydrogenase): biochemical pActivity 4.6
- HTT (huntingtin): biochemical pActivity 5.05
- KDM4E (lysine demethylase 4E): biochemical pActivity 4.4
- KMT2A (lysine methyltransferase 2A): biochemical pActivity 4.85
- L3MBTL1 (L3MBTL histone methyl-lysine binding protein 1): biochemical pActivity 4.4
- LPAR1 (lysophosphatidic acid receptor 1): biochemical pActivity 5.06
- MAPT (microtubule associated protein tau): biochemical pActivity 4.82
- MEN1 (menin 1): biochemical pActivity 4.85
- PTPN11 (protein tyrosine phosphatase non-receptor type 11): biochemical pActivity 4.95
- RORC (RAR related orphan receptor C): biochemical pActivity 5.55
- SKA: biochemical pActivity 6.94
- TP53 (tumor protein p53): biochemical pActivity 4.9
